# CD8 T cells, Liver

Organism: Mus musculus
Source: singleCellBase
Tissue: Liver

Markers, PMID 30447042 (2):
- Cd247 (CD247 antigen)
- Cd8

Markers, PMID 33391261 (1):
Cd8a

Papers: Immunomodulatory activity of lenvatinib contributes to antitumor activity in the Hepa1-6 hepatocellular carcinoma model | The T Cell Receptor Immune Repertoire Protects the Liver From Reconsitution
